SRXN1 (Homo sapiens): relations recorded in MSigDB transcription factor motif sets

SRXN1 has its expression controlled by ESRRA; TCF3.